GO term: Ino80 complex
Species: Canis lupus familiaris
Database: Gene Ontology annotations
Description: A multisubunit protein complex that contains the Ino80p ATPase; exhibits chromatin remodeling activity.
Identifier: GO:0031011
Synonyms: INO80 chromatin remodeling complex
Parent terms: is a INO80-type complex; part of nuclear chromosome
Aspect: cellular component
Evidence codes: IBA biological aspect of ancestor; IEA electronic annotation

Genes annotated directly (1):
- NFRKB (nuclear factor related to kappaB binding protein): colocalizes with, IEA | part of, IEA

Genes annotated directly: part of, IBA; IEA (5):
ACTR5, ACTR8, RUVBL1, RUVBL2, TFPT

Genes annotated directly: part of, IEA (4):
INO80D, MCRS1, UCHL5, YY1

Genes annotated directly: part of, IEA; IBA (4):
INO80, INO80B, INO80C, INO80E
